Glycogen storage disease type 3
Homo sapiens, Enrichr library Rare Diseases AutoRIF Gene Lists

Set type: genes associated with a disease
Resource: https://amp.pharm.mssm.edu/geneshot/

Genes (76):
ACADL, ACADM, ACE, ACTN3, AGL, AMPD1, APOB, APOC2, APOD, APOE, BAD, BTD, C4B, CA2, CAPN3, CCN2, CD44, CDA, COL1A2, COL6A2, CPT2, CTNS, DBP, DICER1, DROSHA,
ELP1, EPM2A, FOS, G6PC1, G6PD, GAA, GPT, GRP, HAS2, HBA1, HPD, HPRT1, IDUA, IGFBP3, INS, KCNJ2, KIT, LIF, MADD, MAK, MAL, MPL, MTOR, NHLRC1, NMI,
NSUN2, NUCLEOLIN, OMD, PAH, PHEX, PHKA1, PHKA2, PHKB, PHKG2, POLE, POMC, PREP, PRKAG2, PYGL, PYGM, RBCK1, REN, SACS, SHBG, SHMT2, SLC37A4, TG, TGFB1, TNF, TPM3,
VIP
